GO term: regulation of epithelial cell differentiation involved in kidney development
Species: Sus scrofa
Database: Gene Ontology annotations
Description: Any process that modulates the frequency, rate or extent of epithelial cell differentiation involved in kidney development.
Identifier: GO:2000696
Parent terms: is a regulation of epithelial cell differentiation
Regulates: regulates epithelial cell differentiation involved in kidney development
Child terms with annotated genes: regulation of mesenchymal to epithelial transition involved in metanephros morphogenesis (2); regulation of nephron tubule epithelial cell differentiation (8); negative regulation of epithelial cell differentiation involved in kidney development (3)
Aspect: biological process
Evidence codes: IEA electronic annotation

Genes annotated directly (1):
- LOC106504268 (protein kinase cAMP-dependent X-linked catalytic subunit): involved in, IEA

Further genes annotated to more specific terms (10):
- CD24
- CTNNB1 (catenin beta 1)
- GATA3 (GATA binding protein 3)
- GDNF (glial cell derived neurotrophic factor)
- LHX1 (LIM homeobox 1)
- LIF (LIF interleukin 6 family cytokine)
- MMP9 (matrix metallopeptidase 9)
- OSR1 (odd-skipped related transcription factor 1)
- PROM1 (prominin 1)
- STAT1 (signal transducer and activator of transcription 1)
